Organism: Homo sapiens
Source: miEAA, miRTarBase mature

microRNAs (16):
- hsa-miR-3190-3p
- hsa-miR-335-5p
- hsa-miR-363-5p
- hsa-miR-4670-5p
- hsa-miR-4779
- hsa-miR-6077
- hsa-miR-6124
- hsa-miR-6732-5p
- hsa-miR-6745
- hsa-miR-6747-5p
- hsa-miR-6752-5p
- hsa-miR-6804-5p
- hsa-miR-6842-5p
- hsa-miR-7-5p
- hsa-miR-7110-5p
- hsa-miR-765

microRNA set: GRIN2D
